Organism: Homo sapiens
Source: MSigDB 2026.2.Hs, WikiPathways

Members (22):
OSMR, TYK2, DEFB103B, IL31RA, IL4R, IL13, JAK3, IL33R, IL25, STAT6, IL13RA1, CRLF2, DEFB103A, FCER1A, IL33, MS4A2, IL2RG, STAT3, IL4, FCER1G, TSLP, IL5

Gene list: WP_ATOPIC_DERMATITIS_MECHANISM_AND_THERAPIES
Atopic dermatitis mechanism and therapies
Exact source: WP5538
